440 min post first-cleavage Ce
Caenorhabditis elegans, WormBase development annotations

The time period encompassing the 440th minute post first cleavage at 20 Centigrade with respect to Sulston's lineage tree.

Identifier: WBls:0000551
Parent terms: is a occurrent; is a C. elegans life stage occurring during 1.5-fold embryo; part of 1.5-fold embryo Ce

Genes expressed at this stage: WBPaper00040986 (56):
- egl-27 (Egg-laying defective protein 27;GATA-type domain-containing protein)
- dhhc-10 (Palmitoyltransferase)
- nhr-171 (Nuclear receptor domain-containing protein)
- myrf-2 (Myelin regulatory factor homolog 2, N-terminal)
- lin-39 (Homeobox protein lin-39)
- elt-1 (GATA-type domain-containing protein;Transcription factor elt-1)
- fkh-4 (Forkhead box protein fkh-4)
- moe-3 (CCCH-type zinc finger protein moe-3)
- pgp-3 (Multidrug resistance protein pgp-3)
- nhr-23 (Nuclear hormone receptor family member nhr-23)
- ges-1 (Gut esterase 1)
- cdc-5L (Cell division cycle 5-like protein)
- sup-37 (C2H2-type domain-containing protein)
- dsl-1 (Delta-like protein dsl-1)
- elt-6 (Transcription factor elt-6)
- C25D7.10 (TPT domain-containing protein)
- attf-4 (AT hook-containing protein attf-4)
- ama-1 (DNA-directed RNA polymerase II subunit RPB1)
- R144.3 (C2H2-type domain-containing protein)
- sdz-28 (BTB domain-containing protein)
- glp-1 (glp-1/Notch intracellular domain)
- gadr-1 (pseudo)
- lin-26 (Transcription factor lin-26)
- nhr-69 (Nuclear hormone receptor family member nhr-69)
- ceh-21 (Homeobox protein ceh-21)
- madf-10 (MADF domain-containing protein)
- zip-8 (bZIP transcription factor 8)
- alr-1 (Homeobox ARX homolog alr-1)
- rbm-26 (C3H1-type domain-containing protein;RRM domain-containing protein)
- saeg-2 (Suppressor of activated egl-4 protein 2)
- F21D5.9 (C2H2-type domain-containing protein)
- C50F7.5 (Basic proline-rich protein)
- ceh-43 (Homeobox domain-containing protein;Homeobox protein ceh-43)
- tbx-8 (T-box transcription factor tbx-8)
- pal-1 (Homeobox protein pal-1)
- rad-54.L2 (Helicase ARIP4;Helicase ATP-binding domain-containing protein)
- unc-130 (Forkhead box protein unc-130)
- ceh-41 (Homeobox domain-containing protein)
- ceh-16 (Homeobox protein engrailed-like ceh-16)
- pha-4 (Defective pharyngeal development protein 4)
- swsn-7 (ARID domain-containing protein;SWI/SNF chromatin remodeling complex subunit swsn-7)
- mnm-2 (Zinc finger protein mnm-2)
- nhr-68 (NR LBD domain-containing protein;Nuclear hormone receptor family member nhr-68)
- die-1 (C2H2-type domain-containing protein)
- eor-1 (C2H2-type domain-containing protein;Zinc finger protein)
- ceh-6 (Homeobox protein ceh-6)
- egl-5 (Homeobox protein egl-5)
- cep-1 (Transcription factor cep-1)
- lsy-27 (Zinc finger protein lsy-27)
- nhr-49 (NR LBD domain-containing protein;Nuclear hormone receptor family member nhr-49)
- cnd-1 (Neurogenic differentiation factor 1)
- ttx-3 (LIM/homeobox protein ttx-3)
- nfyb-1 (Nuclear transcription factor Y subunit nfyb-1)
- nhr-25 (Nuclear hormone receptor family member nhr-25)
- tps-2 (Alpha,alpha-trehalose-phosphate synthase;Trehalose-6-phosphate phosphatase C-terminal domain-containing protein)
- mab-5 (Homeobox protein mab-5)
